regulation of multicellular organismal process
Caenorhabditis elegans, Gene Ontology annotations

Any process that modulates the frequency, rate or extent of a multicellular organismal process, the processes pertinent to the function of a multicellular organism above the cellular level; includes the integrated processes of tissues and organs.

Identifier: GO:0051239
Parent terms: is a regulation of biological process
Regulates: regulates multicellular organismal process
Child terms with annotated genes: regulation of cytokine production (3); regulation of epithelial cell migration (1); regulation of multicellular organism growth (80); regulation of system process (109); regulation of organ growth (6); regulation of behavior (161); regulation of cell activation (1); positive regulation of multicellular organismal process (283); negative regulation of multicellular organismal process (127); regulation of ovulation (12); regulation of vitellogenesis (5); regulation of oogenesis (23); regulation of germ cell proliferation (10); regulation of multicellular organismal development (196); regulation of stem cell population maintenance (3)
Aspect: biological process
Further genes annotated only to more specific terms: 535
Evidence codes: IEA electronic annotation

Genes annotated directly: involved in, IEA (10):
- acr-2 (Acetylcholine receptor subunit beta-type acr-2)
- apx-1 (Anterior pharynx in excess protein 1;Delta-like protein;EGF-like domain-containing protein)
- C34E11.2 (MH2 domain-containing protein)
- clec-78 (C-type LECtin)
- daf-14 (Smad-related protein daf-14)
- daf-8 (Smad protein daf-8)
- nfi-1 (Nuclear factor I family protein)
- slt-1 (Slit homolog 1 protein)
- sma-2 (Dwarfin sma-2;MH2 domain-containing protein)
- tag-68 (Mothers against decapentaplegic homolog)
